# ligamentous ossification

Organism: Danio rerio
Source: Gene Ontology annotations
Aspect: biological process
Evidence codes: IMP mutant phenotype

Ossification wherein bone tissue forms within ligamentous tissue.

Genes annotated directly (1):
- mef2ca (myocyte enhancer factor 2ca): acts upstream of or within, IMP PMID:27789622

Identifier: GO:0036076
Parent terms: is a ossification
